Organism: Rattus norvegicus
Source: Rat Genome Database disease ontology annotations
Evidence codes: ISO sequence orthology

Genes annotated directly (1):
- Abcc1 (ATP binding cassette subfamily C member 1): ISO from ClinVar; ISO from OMIM

Disease: autosomal dominant nonsyndromic deafness 77
An autosomal dominant nonsyndromic deafness that has material basis in heterozygous mutation in the ABCC1 gene on chromosome 16p13.11.
Identifier: DOID:0112168
Synonyms: ABCC1-RELATED CONDITION; autosomal dominant deafness 77; DFNA77; HEARING LOSS, AUTOSOMAL DOMINANT 77
Parent terms: is a autosomal dominant nonsyndromic deafness
